Organism: Homo sapiens
Source: TargetScan Human 7.2
Method: predicted from conserved seed matches in 3' UTRs; 8mer sites are usually the strongest, then 7mer-m8 and 7mer-A1

Predicted targets whose best site is 7mer-a1 (41):
- ABCF1 (ATP binding cassette subfamily F member 1)
- APC (APC regulator of Wnt signaling pathway)
- BCKDK (branched chain keto acid dehydrogenase kinase)
- BCL7A (BAF chromatin remodeling complex subunit BCL7A)
- CBX6 (chromobox 6)
- CHD7 (chromodomain helicase DNA binding protein 7)
- CHST1 (carbohydrate sulfotransferase 1)
- CXADR (CXADR cell adhesion molecule)
- DCUN1D3 (defective in cullin neddylation 1 domain containing 3)
- EIF1 (eukaryotic translation initiation factor 1)
- ENSG00000258311
- FHIP2B (FHF complex subunit HOOK interacting protein 2B)
- GGCX (gamma-glutamyl carboxylase)
- GNL1 (G protein nucleolar 1)
- GPR37L1 (G protein-coupled receptor 37 like 1)
- GRINA (glutamate ionotropic receptor NMDA type subunit associated protein 1)
- HIPK2 (homeodomain interacting protein kinase 2)
- HMGCS1 (3-hydroxy-3-methylglutaryl-CoA synthase 1)
- KATNBL1 (katanin regulatory subunit B1 like 1)
- KIAA1614 (KIAA1614)
- LDB3 (LIM domain binding 3)
- LYSMD1 (LysM domain containing 1)
- MANBAL (mannosidase beta like)
- MOB1B (MOB kinase activator 1B)
- PDE7A (phosphodiesterase 7A)
- PDGFA (platelet derived growth factor subunit A)
- PLPPR5 (phospholipid phosphatase related 5)
- PRICKLE2 (prickle planar cell polarity protein 2)
- PRPF40A (pre-mRNA processing factor 40A)
- RRP15 (ribosomal RNA processing 15 homolog)
- SACK1F (scaffolding CK1 anchoring protein F)
- SLC11A2 (solute carrier family 11 member 2)
- SLC39A13 (solute carrier family 39 member 13)
- SLC9B2 (solute carrier family 9 member B2)
- TCEA2 (transcription elongation factor A2)
- TXNRD3 (thioredoxin reductase 3)
- UBFD1 (ubiquitin family domain containing 1)
- VGLL2 (vestigial like family member 2)
- WIPF2 (WAS/WASL interacting protein family member 2)
- YIPF2 (Yip1 domain family member 2)
- ZNF710 (zinc finger protein 710)

Predicted targets whose best site is 7mer-m8 (146):
ABI2 ACTR3 AGFG2 AGO1 AKIRIN1 ALDOA ANAPC16 APC2 ARL4C ATG9A ATP1A2 B3GNT7 BAZ2A BCL2L2 BCL2L2-PABPN1 BIK BRD4 BTN2A1 BTN2A2 BTN3A1 BTN3A2 CAB39L CAPG CCDC9 CCND3
CD177 CEP170B CNOT2 CNOT6L COLGALT2 CTRC CYP4F11 DDR1 DELE1 DESI1 DIAPH1 DNAH10OS DNAJC21 DYNLL2 EBF4 EIF2S2 ENSA ETNK2 F10 FBXL19 FCHSD1 FMNL3 FNDC3B FYTTD1 GCDH
GDAP1L1 GDI1 GLIPR2 GOLGA7B GPRIN2 GTPBP1 HAUS5 HEMK1 HIPK1 HOMEZ INSM2 JADE2 KCND3 KCNK10 KDM2A KLHL3 LBH LCMT2 LEMD2 LHX4 LINC01460 LRRC59 MAFG MAPK6 MBD2
MEFV MEIS1 MEPCE METTL14 MICOS10 MIF4GD MTMR9 MYT1L NANOS1 NDRG2 NFAM1 NHP2 NKAP NKIRAS2 NPAS4 OTUD7B PABPN1 PDE4A PFKFB3 PHLDA3 PIP4K2B PLD1 PMF1-BGLAP PPP5C PRR12
PTAFR RASD2 RBBP5 RCAN1 RCSD1 RELA RELT RGP1 RIMKLA RPRD2 RRP8 RSF1 SCN1A SETD7 SHISAL1 SLC29A2 SLC2A3 SLIT1 SMC1A SMG6 SNX11 SP8 SRP19 STK39 TADA2A
TCF4 TERT TFCP2L1 TIMELESS TK2 TLCD3B TMED1 TMED8 TNPO1 TREH TSPAN9 TUBB6 UBE2R2 UBTF VAT1 VWA1 WASF2 ZBED4 ZNF436-AS1 ZNF48 ZNF609

Predicted targets whose best site is 8mer (93):
DUOX2, YPEL1, WARS2, ZNF652, ITIH5, HCN4, PLXNB1, RPS9, ITPA, DLD, SLC66A1, FBXO44, IGF2BP2-AS1, ERF, AC068987.1, CISD3, PGM2L1, SPTBN2, RC3H1, KIR2DL4, OTX2, NUDT18, STOML1, MAP4K2, FRRS1L,
FSAF1, INKA2, DNMT3A, PPP1R9B, WNT9B, COLEC10, POC1B-GALNT4, SLC6A4, CBX5, GPATCH2L, TRMT112, KMT2D, B4GAT1, ZBTB4, TMEM38B, AVPI1, TRIP4, IVD, USP38, NFIC, PIANP, SMIM2, PLVAP, TRAF1, CA7,
XKR4, GPRC5A, TET3, LDB2, HEY2, STC2, BCL9L, GAB2, BCL11B, EFNB1, ELAVL3, TRPM3, NRF1, PBRM1, CALCOCO1, CNP, DMBX1, SLC39A9, MOBP, PTGR3, CTH, RBM3, HCFC2, FEN1, CHD8,
PHOSPHO1, SPRED2, NAIF1, CYP26B1, RAD54B, KIAA1549, EIF4EBP1, ZDHHC3, RGS7BP, RAP1GAP2, FLRT3, WSCD2, ARL10, CNPY3, ENSG00000250424, GABBR2, LARP4B, SEMA6C

microRNA family: miR-1306-5p
